Wolcott-Rallison syndrome
Homo sapiens, Alliance of Genome Resources disease annotations

A syndrome that is characterized by permanent neonatal diabetes mellitus with multiple epiphyseal dysplasia, osteoporosis, growth retardation and frequently hepatic and renal dysfunction that has material basis in homozygous mutation in the eukaryotic translation initiation factor 2 alpha kinase 3 (EIF2AK3) gene on chromosome 2p11.2.

Identifier: DOID:0090060
Synonyms: EIF2AK3-related condition; IDDM-MED syndrome; multiple epiphyseal dysplasia with early-onset diabetes mellitus; Wolcott-Rallison dysplasia
Parent terms: is a autosomal recessive disease; is a syndrome; is a osteochondrodysplasia; is a type 1 diabetes mellitus
Evidence codes: IAGP association of genotype and phenotype; IEA electronic annotation

Associated genes (1):
- EIF2AK3 (eukaryotic translation initiation factor 2 alpha kinase 3): implicated via orthology, IEA based on Eif2ak3 (Mmu) | implicated, IAGP PMID:10932183; IAGP
